NPAS4 (neuronal PAS domain protein 4)
Homo sapiens, ChEA3 tissue library, lung

Content: genes co-expressed with the factor in samples of this tissue

Co-expressed genes (300):
AC010904.1, COTL1P2, AC109815.2, PNKDP1, RP11-136H13.2, RP11-697E2.12, NDUFA5P10, ATP5PDP1, RP13-228J13.6, RP11-557F20.2, KRTAP2-4, HMGB1P48, AC002310.10, RPL7P59, ALKAL1, OR4G2P, ADRA1D, AK4P6, FGF1, ADAMTS7P1, KRT8P7, RP11-178D12.2, RP4-682C21.2, CTC-458A3.1, NPM1P48,
CTC-484M2.1, TPT1P2, EIF3LP3, CTC-563A5.4, EIF4BP8, GTF2IP23, LRRC73, UBE2HP1, RP11-566K19.8, RP11-343B22.2, NDUFB4P1, RP11-397G5.2, XPOTP1, ARIH2P1, NIFKP6, DDX6P2, RP11-419M24.5, STBD1, PAICSP4, ST13P19, GAPDHP58, BPGM, FGF7, RP11-25H11.1, HSPB1P1,
EGLN1P1, BBS2, TMEM221, LRPAP1, HMGB1P16, CTC-340A15.1, RP3-481A17.1, HAPLN1, RP11-553P9.1, RP11-603B24.2, RPSAP63, TMEM240, GTF2IP9, KB-1683C8.1, RP11-288G3.3, MGARP, RP11-529H22.1, MFAP4, EEF1A1P6, FXNP2, RP11-134K13.2, RP11-577H5.1, HNRNPA1P55, KRTAP1-5, ALDH1B1,
KRT79, SHISA4, HSP90AB3P, KCTD4, RP11-1018J11.1, AL135791.1, RP11-290L1.4, WDR82P1, KRTAP2-3, ANGPTL2, CNN2P12, NACA2, PLPP7, RBMS2P1, DRD1, UBA3, CD276, MYOZ2, THAP12P8, RPL23AP75, RP11-641A6.5, BRD7P4, PCNPP3, PABPC1L2A, RP11-365O16.5,
RPS26P47, ARF4P1, C5orf15, RP11-439L8.2, RP3-417G15.1, RP11-745A24.2, RP11-467H10.1, NTF3, RPS26P3, ENO1P1, RNASEL, GLRX, RP3-412A9.15, HMGA1P8, AC069368.3, HCG4B, HDAC5, BMP4, MRPS31P2, KRTAP1-1, SELENOM, VEZF1P1, SLC66A1LP, AC090958.1, SNAP23P1,
TAS2R5, NAP1L4P3, RPL5P24, SYPL2, WFDC1, RPL14P1, GSTT1, RP11-29H23.5, CHRDL2, LGMN, RP11-857B24.3, RPL12P16, HS6ST1P1, ZBTB49, MORF4, POTEJ, MGAT4D, PPIAP32, LRRC37A5P, ANXA2P3, RSPO1, TUBB8P9, EIF4BP6, SHLD3, HSP90AA4P,
RP11-190C22.1, EEF1A1P17, MYL12B, PCDHB8, ARCN1, C1S, ISLR, RP13-88F20.1, GAPDHP64, ITIH5, MANBAL, DDX43, RPS4XP10, GAPDHP46, ANXA2P1, CXCL6, SMCO3, GAPDHP55, JAM2, NPM1P21, ATG12, KCNA4, TUBB8P6, UQCR10, COL1A2,
CTD-2207O23.12, PPP1R11P1, BSG, AC010150.1, GADD45A, ADAM33, TCAF1P1, ZNF35, ACTBP11, GALNT5, ZNF98, MSNP1, CEMIP, SMPD1, NFE2L3P1, CCDC184, YBX1P10, CSTF1, BOC, DIRC3, AC037459.4, LIMS4, KDELR3, PIANP, C8orf88,
GAPDHP71, ZFRP1, RPSAP17, PARS2, XXBAC-B562F10.11, SH3GL1P2, PTGER3, TOR1A, GOLGA8O, THAP7, ELN, QSOX1, STT3A, SNRPEP5, PRR13P3, FKBP1C, RP11-615J4.4, HSPB2, FTH1P3, PDGFRB, CASTOR2, GAPDHP61, CPZ, RP11-170M17.2, NRXN2,
BTD, TPM3P1, SCAMP3, RP1-261D10.1, RGS4, NUDT10, GJA1P1, RAB3A, RP11-23F23.3, AC125238.2, RP1-292B18.1, FTH1P10, MOCS1, IGSF23, FOXD3, DOK5, TLK1P1, IGBP1P4, ESPNL, FMN2, CCDC92, PEDS1-UBE2V1, ANXA2P2, AC002310.17, ZNF227,
GTF2H1, LRRC24, MARCHF4, PLPPR2, RP11-91P24.1, CWC15, RPTN, ATG13, NAV1, RPL6P25, SMIM7, AC108479.2, EEF1A1P24, FKBP7, RP11-447H19.1, SPRED3, SPDYA, MMGT1, F10, EIF4G2, RP5-878I13.1, IKBKB, PSG10P, CDIP1, BOLA2B,
PEMT, CYP3A7, PCYOX1, CSPG4P13, EEF1DP2, PRR16, TFCP2, CTDSPL2, TTC27, RP11-214N16.2, B4GAT1, CLIP3, CGB7, OLFML1, BANF1P3, PRPS1P2, HNRNPA3P1, GINM1, KIRREL3, RAB40AL, SERPINB10, PSG11, EMC1, P3H1, LHCGR
